Gene list: 18504433-SuppTable1
Species: Homo sapiens
Database: Harmonizome dataset GeneSigDB Published Gene Signatures
Study: PMID:18504433
Link: http://genesigdb.org/genesigdb/signaturedetail.jsp?signatureId=18504433-SuppTable1
Set type: PubMedID
Association: gene-PubMedID associations by PubMedID of publication reporting gene signature
Measurement: association by data aggregation

Genes (559):
SMG5, SLC45A4, DTYMK, ARFGAP1, LRP11, USP34, ATP13A2, MALAT1, UBAP2, ZIC2, MROH1, RACK1, CD24P4, ROBO2, SCFD1, MAP2, DNAAF9, TMSB10, HMGA1, BOP1, RBBP4, WDR54, SMPD2, BCORL1, TPD52L2,
ZNF226, FHOD3, TOB2, JRK, ATAD2, TNIP2, B3GALNT1, FOXO6, PAQR5, MACROD2, SLC2A6, SPINK1, GABBR1, SMARCE1, DUSP22, TCIRG1, ORAI2, CTNNB1, KIAA0513, ARHGEF2, CREB3L1, SUSD4, CBX6, SEMA3C, CHTF18,
N4BP2L2, TMCC1, PTP4A3, EZH2, NPAS2, ARFGEF3, MMP11, MAP7D2, PLXNC1, UBE2Q2, PDE4C, RHOQ, LRPPRC, PTGES, KIFC2, PLBD2, IKZF4, SOX9, SLC7A11, SHC1, SEMA3F, SLC29A4, POPDC3, CA12, CTHRC1,
NQO1, MYLIP, CTNND2, TMCO4, KCNH2, TRAPPC4, MXD1, DDHD1, KIF18B, NRCAM, SLC39A10, CBFA2T2, FOXQ1, FLCN, STK39, PAM, SERPINH1, BCAS4, NUB1, OTUD3, DBN1, PLAG1, GRK6, BUB1B, VSIG10,
SMOX, NRP1, ASNS, GNPDA1, NEMP1, DLGAP4, TNPO1, THSD4, CIB2, CDC7, VANGL1, MMD, RAD54L, TOR1AIP2, BCL11A, ANKRD46, DEF6, DKK1, SERPINE2, ZC3H3, B3GNT5, MARS1, TRPS1, ST14, RBM10,
DNAJA4, INTS8, PUM2, PURB, TRIP10, GBP2, MYEF2, MAP4, HLA-DQA1, CABYR, MSI2, FLNA, SPAG4, LAMB1, GNAS, ECT2, ZFP41, CCNE1, CSNK1E, ADAM33, SPINT1, CHML, SCAMP5, FNDC3B, ESS2,
TEAD2, PLD1, TFAP2C, FXYD3, TBC1D13, PCSK5, BMAL2, BRD9, SLC2A1, ZNF777, PDIA4, PRRC2A, HIC2, MTCL1, SLC25A36, IPPK, ZNF789, SLC25A24, NUDT14, STOX2, SF3A2, AGTRAP, ZDHHC24, PLP2, TFPT,
PTPN14, SPON2, CCL28, NFXL1, ZNF432, SLC52A2, TRPC1, GDI1, PLXNA1, E2F1, ADAMTS5, THEM4, FARP1, DNAJC6, FOXM1, JMY, RNF145, NFIA, PFKFB4, EMC1, WFIKKN1, SSBP4, SLC36A1, ZNF704, CBX5,
ZNF721, SLF2, RCAN3, PLCB1, DTNBP1, EIF4G3, AKR1B10, MEP1A, UPF3B, PDCD2, COL11A2, PDK1, MAGED4, SESTD1, TECPR1, GFUS, UBE2O, PHYHIPL, ZNF302, COL1A2, MICAL3, NUF2, TOX3, FAM50A, PKM,
HKDC1, CLTB, NSMAF, DMKN, SH2B1, RAVER1, HOXD8, ATP2C1, SNORD80, FAM110A, RRAGD, HUNK, PHPT1, EEF1A2, SHKBP1, IGF2BP2, SLC6A8, DGCR2, TRAF5, LLGL1, CAPG, URB2, LIMK2, PPM1F, NUMBL,
FABP5P11, BAMBI, CCDC97, ENO2, ZMYND19, AGRN, NIBAN2, ZNF827, PPP1R9A, NUP43, GTSE1, VGLL4, MICALL1, MECOM, GXYLT2, ALDH18A1, MAPK13, UCHL1, NPNT, B3GAT3, NSD2, USP48, CHFR, TSHZ2, HYOU1,
BARD1, MAGEA11, PWWP2B, TMEM201, MPHOSPH9, GRAMD1A, TCF12, FBXW12, VSIG10L, SLC16A7, SLC25A19, ITPR3, RCC2, ZNF783, NHSL3, ATXN2L, SURF2, PKP4, BICDL1, DPP3, SEPTIN9, PIGT, PPIL2, MTMR2, KLHL29,
MAP4K4, RUVBL2, C6orf62, MIR601, CENPM, RBIS, STRBP, ARHGAP4, SPTBN1, PDGFA, KIF2A, SLC22A15, PAFAH1B3, MRTO4, TMED9, BOLA2, CEP164, OLA1, TMEM237, TUFT1, POLR3C, ALDOA, NAV3, ARG2, GPX8,
RRAS, SSBP2, FBLIM1, ZNF83, MIR210, CD109, TAF3, URI1, SERPINB1, MAPK3, PRRC2B, DLG5, PRXL2B, CSTPP1, TRABD, AP1S2, PES1, PDZK1IP1, RABL6, HRAS, NICOL1, NDE1, HJURP, PLEKHG2, GAGE1,
RAD54B, KCTD2, MAGEA1, RAB3GAP2, IGF2BP3, CCNQ, ANKRD10, PGF, PRR11, SOAT1, MSANTD3, C14orf119, NLN, RAPGEF1, HPS1, NETO2, SNAPC4, ACTN4, PNKP, DDX25, NEAT1, CEP15, CBX2, ENAH, PHF21A,
GORAB, TPM2, TWIST1, DGKH, WDR5, PUSL1, MAP3K4, DGKZ, MYBL2, ZNF532, SPRING1, ZNF618, RHOBTB1, CDCA7L, HES4, REXO4, NOL3, MCOLN3, LAMA5, MTHFD2, CCDC93, BCAT1, VPS13C, COX5B, TRIP13,
SCRIB, SBNO1, PKIB, MRS2, KIAA1958, GAS2L3, SAC3D1, BIRC5, ZCCHC7, SNRPA, DDOST, CTSC, PTGR1, CEP170B, FAM199X, KCNQ1, LUZP1, SOHLH2, PTMA, TDG, AMMECR1, SLFN13, TTLL4, RNF115, ARHGEF1,
SGSH, WDFY2, CDKN1C, MTHFD1L, CAPN10, AGTPBP1, SNAP25, HDAC1, G6PD, ZNF292, NACA, ATIC, ADSL, ANKRD52, TGFB2, MIR939, NDRG1, DTNA, SORT1, SYNCRIP, MMP12, C18orf54, SOCS7, GPRC5B, UCP2,
YARS1, CHD7, ZCCHC17, FERMT1, FBLN1, ASAP1, SULT1C2, DHRS13, UPK3BL1, SLC39A4, ASRGL1, DEAF1, CDCA7, ITGA2, HOXA5, FUS, GYG1, RRP7A, PTGFRN, ANXA2, COLEC12, PRPF31, ITGAV, SLC25A29, FBXO41,
MBNL1, CLN6, PIDD1, MKNK1, CHD2, MAP1B, VCAN, SNRNP48, POMZP3, ASPH, PYCR3, GPR107, RRP12, TMEM165, CKMT1A, PTPA, GLDN, DRC8, HPS3, ZNF239, PTPRM, CDK13, USP42, HSPBAP1, NFKBIB,
ALPK3, GTPBP1, IGSF3, CARD8, DUSP9, SZRD1, DENR, HIF1AN, MEAF6, POU2AF1, ROBO1, TMEM200B, EHD2, GCNT3, NEIL3, FIGN, ZC3HAV1, HMGB3, DNM1L, MORC2, TSSC4, PLAGL1, PTK2, TKT, ARID5B,
DDIT4, PSMC3IP, AEBP1, SLC60A2, SLC44A3, PCNX3, GNG4, PACSIN2, TUBB2A, UBAP2L, NDOR1, TTLL7, IFRD1, FAM171B, ZMYM3, SOX4, SLC75A1, MCAM, SERINC2, GLS, COL1A1, PCLAF, KRT23, NUPR1, LASP1,
TCF3, IRAK1, PHF19, TACC3, CKAP4, DNAJC10, ZNF765, UBE3C, SRPK2
